Compound: raloxifene
Species: Homo sapiens
Database: DrugCentral

Targets (36):
- ACHE (acetylcholinesterase (Yt blood group)): pIC50 6.398; enzyme
- ADORA2A (adenosine A2a receptor): pKi 5.926; gpcr
- ADRA1D (adrenoceptor alpha 1D): pKi 6.321; gpcr
- ADRA2A (adrenoceptor alpha 2A): pKi 6.205; gpcr
- ADRA2B (adrenoceptor alpha 2B): pKi 5.773; gpcr
- ADRA2C (adrenoceptor alpha 2C): pKi 6.971; gpcr
- AOX1 (aldehyde oxidase 1): pIC50 8.538; enzyme
- C5 (complement C5): pKd 6.15; secreted
- CYP2C9 (cytochrome P450 family 2 subfamily C member 9): pIC50 5.699; enzyme
- DRD1 (dopamine receptor D1): pKi 5.714; gpcr
- DRD2 (dopamine receptor D2): pKi 6.408; gpcr
- DRD3 (dopamine receptor D3): pKi 6.275; gpcr
- EBP (EBP cholestenol delta-isomerase): pKi 9; enzyme
- ESR1 (estrogen receptor 1): antagonist; mechanism of action; pIC50 9.4; nuclear hormone receptor
- ESR2 (estrogen receptor 2): modulator; mechanism of action; pEC50 8; nuclear hormone receptor
- FYN (FYN proto-oncogene, Src family tyrosine kinase): pIC50 5.436; kinase
- GPER1 (G protein-coupled estrogen receptor 1): pEC50 6.5; gpcr
- HLA-A (major histocompatibility complex, class I, A): pKd 4.66; unclassified
- HTR1D (5-hydroxytryptamine receptor 1D): pKi 6.523; gpcr
- HTR2A (5-hydroxytryptamine receptor 2A): pKi 6.383; gpcr
- HTR2B (5-hydroxytryptamine receptor 2B): pKi 7.16; gpcr
- HTR2C (5-hydroxytryptamine receptor 2C): pKi 6.21; gpcr
- HTR6 (5-hydroxytryptamine receptor 6): pKi 6.3; gpcr
- IL6 (interleukin 6): pIC50 8.05; cytokine
- NR1H4 (nuclear receptor subfamily 1 group H member 4): pIC50 4.94; nuclear hormone receptor
- NR1I2 (nuclear receptor subfamily 1 group I member 2): pEC50 4.93; nuclear hormone receptor
- OPRD1 (opioid receptor delta 1): pKi 5.63; gpcr
- OPRK1 (opioid receptor kappa 1): pKi 6.193; gpcr
- OPRM1 (opioid receptor mu 1): pKi 6.321; gpcr
- PLD1 (phospholipase D1): pIC50 5.4; enzyme
- PLD2 (phospholipase D2): pIC50 5.47; enzyme
- SIGMAR1 (sigma receptor chaperone 1): pKi 7.42; membrane receptor
- SLC6A2 (solute carrier family 6 member 2): pKi 6.553; transporter
- SLC6A3 (solute carrier family 6 member 3): pKi 5.828; transporter
- SLC6A4 (solute carrier family 6 member 4): pKi 5.721; transporter
- TACR2 (tachykinin receptor 2): pKi 5.876; gpcr
